Organism: Sus scrofa
Source: Gene Ontology annotations
Aspect: biological process
Evidence codes: IEA electronic annotation

Genes annotated directly (1):
- TRIM62 (tripartite motif containing 62): involved in, IEA

GO term: positive regulation of antifungal innate immune response
Any process that activates or increases the frequency, rate or extent of an antifungal innate immune response.
Identifier: GO:1905036
Synonyms: up regulation of antifungal innate immune response; up-regulation of antifungal innate immune response; upregulation of antifungal innate immune response
Parent terms: is a positive regulation of innate immune response; is a regulation of antifungal innate immune response
Regulates: positively regulates antifungal innate immune response
